Gene set: embryonic hemopoiesis
Species: Homo sapiens
Database: Harmonizome dataset GO Biological Process Annotations 2025
Description: The stages of blood cell formation that take place within the embryo. (Gene Ontology, GO_0035162)
Link: http://amigo.geneontology.org/amigo/term/GO:0035162
Set type: biological process
Association: gene-biological process associations from curated gene annotations
Measurement: association by literature curation

Genes (14):
ZFPM1, KMT2A, KDR, THOC5, TGFBR2, TAL1, KIT, KITLG, ATF4, TPO, HSCB, SH2B3, IL3, FLT3LG
